Organism: Canis lupus familiaris
Source: Gene Ontology annotations
Aspect: biological process
Evidence codes: IBA biological aspect of ancestor; IEA electronic annotation; ISS sequence or structural similarity

Genes annotated directly (4):
- IBSP (integrin binding sialoprotein): involved in, IBA; IEA
- FBXL15 (F-box and leucine rich repeat protein 15): involved in, ISS
- ALPL (alkaline phosphatase, biomineralization associated): involved in, IBA; IEA
- IFITM5 (interferon induced transmembrane protein 5): involved in, IBA; IEA

Genes annotated directly: involved in, IEA (9):
ASPN ATF4 CER1 CLEC3B CYP27B1 LGR4 MMP13 PRICKLE1 PTHLH

Further genes annotated to more specific terms (2):
- CCDC154 (coiled-coil domain containing 154)
- PHOSPHO1 (phosphoethanolamine/phosphocholine phosphatase 1)

GO term: bone mineralization
The deposition of hydroxyapatite, a form of calcium phosphate with the formula Ca10(PO4)6(OH)2, in bone tissue.
Identifier: GO:0030282
Parent terms: is a biomineral tissue development; is a animal gross anatomical part developmental process; part of ossification
Child terms with annotated genes: bone mineralization involved in bone maturation (2)
